Transcription factor: ZNF773 (zinc finger protein 773)
Species: Homo sapiens
Database: ChEA3 tissue library, liver
Content: genes co-expressed with the factor in samples of this tissue

Co-expressed genes (300):
AQP2, RP11-401E5.2, RP13-644M16.4, SPOPL, SLC4A9, UGT2B4, RP11-618I10.4, UMOD, FABP7, LYRM2, UGT1A6, RP13-644M16.5, FOXI2, UGT2B26P, RP13-644M16.1, UGT2B17, ANKRD36BP2, ATP6V1G3, ATP6V0A4, UGT2A1, DEFA6, PROSER1, MYLK3, RP11-1267H10.4, UGT1A10,
UGT1A2P, UGT2A3, FXYD4, CLCNKB, RP11-690G19.4, RP11-468N14.3, AC114812.5, RP11-468N14.7, RPL17P11, FOXI1, RP11-468N14.1, CTD-2005D20.1, UGT2B7, UGT2B27P, RP11-704M14.2, UGT2B15, USP40, UGT2B29P, UGT1A9, UGT1A4, RP11-167N24.3, SLC22A8, ERVK3-1, PENK, RP11-1267H10.1,
UGT1A1, RP11-468N14.5, DNAJB3P, ZNF718, SLC22A6, AQP6, RP11-813N20.2, RP11-1267H10.3, SPECC1L-ADORA2A, SLC12A1, RP3-454G6.2, UGT1A3, RP11-468N14.09, RP11-468N14.6, RP11-458D21.5, UGT1A11P, IDSP1, HLA-L, MISFA, PARGP1, LASP1NB, BRD3OS, RP11-1267H10.2, C3orf38, ZNF583,
RP11-551L14.4, RHEX, PRSS27, INSL6, RP11-618I10.3, RP11-252A24.2, CLCA4, CRTAC1, RRN3P2, RP11-834C11.7, RP11-848P1.9, RP11-1277A3.2, CREB1, DCP1A, ZNF267, ZNF19, ANOS2P, CA5B, XX-CR54.1, ATP6V0D2, UBE2Q2P2, ANKRD7, UGT2A3P7, USP3, CSNK1G1,
RP11-478C6.2, ARMH4, ZFP90, SCG3, HMGN2P46, HAPSTR1, ATCAY, SLC38A6, CD99P1, DISC1, RP3-449O17.1, SEPTIN7P6, NKAPP1, BMS1P4, FBXL13, DNM1P51, CSPG4P11, RP11-206L10.8, AC093642.5, AC156455.2, GTF2IP7, KIF27, LINC00680, LRTM3, PPP2R2B,
AC092835.2, ALG1L2, SUGT1P3, AC092798.2, OR2A4, CTC-250P20.2, ARK2N, AC004381.8, CASP8AP2, HMGN2P35, SMG1P6, ERICH6, GS1-259H13.13, CC2D2B, SLC30A5, DES, PPP1R2P1, STRIP1, CHRNB2, LA16C-306E5.2, GPN1, ULK4P2, MYLK4, RP11-335G20.7, PPP1R2,
PAK5, NFATC3, RP3-465N24.5, RPS10P16, KLRA1P, ALG10, LINC00674, PRIM2, MRPS31P4, RP11-100G15.12, RPL23AP34, RP11-58E21.1, ZNF286B, ADIPOQ, TMEM231, IFT38, CDIPTOSP, VPS11, OR2C3, MIPEPP3, LGALS17A, RSU1P2, GLUD1P2, RPL13AP6, UGT2B10,
ENPP7P1, ZNF969P, RPL23AP87, PDPK2P, RP11-307N16.6, SUGT1P1, ZNF518A, EFCAB3, BMS1P2, CHFR, ROCK1, METTL6, AC018804.6, REP15, GJA9, CTB-20D2.1, RP11-382B18.5, CFAP92, RP11-553K23.2, RPS4XP16, OR2A1, SPDYE18, CEP164P1, RP11-343C2.9, GNRHR,
API5P2, KRT18P7, NANOS1, RP11-303G3.6, RP11-23J9.7, ADAD2, ZNF550, UBE2Q2P1, ANTXRLP1, OAZ3, RP11-572F4.1, TCTN2, PTENP1, RPL23AP53, TPTE2P5, RP11-885B4.2, H3-7, RBBP4P2, RP11-274B21.13, ANKRD20A17P, SCAMP1, RP11-381O7.3, RP11-467J12.4, BP-2171C21.2, ZNF705EP,
SHQ1, PKD1L3, EEF1DP2, FER1L5, ANKRD36BP1, PCBP2P1, RPSAP41, UHRF2P1, KRT18P31, SETMAR, ZNF705A, RP11-353N4.5, ST3GAL1P1, DEFB109D, ATE1OSP, SYNJ2BP-COX16, RPL23AP51, C3orf86P, RP11-497H16.7, BPIFB9P, ADRB3, RP11-790I12.6, RAB40A, PARG, GPR79P,
AC023908.1, CTD-2666L21.1, RP11-23J9.6, H3P4, HLA-DPB2, RP11-266K4.1, RP5-937E21.8, RP11-475I24.9, MRPS31P5, ZDHHC4, AC005779.2, MUC22, LRRC74BNL, SMURF2P1, RP11-113D6.10, SLC71A3P, CTD-2207L17.1, LMAN1L, PRPF18, KRTAP5-11, ERCC8, ZNF845, RP11-741G21.1, RP11-403I13.4, RP11-727A23.1,
EIF4ENIF1, HNRNPA1P62, ASB15, NLRP3P1, LRP2BP, RP11-157L3.6, RP11-77K12.5, UBE2L2, RP11-613H2.1, TEX12, RPL13P6, CCDC150P1, GAN, SMG1P2, CH17-385C13.2, MED28P7, EXO5, MRPL35P3, TRIM26BP, BMS1P21, CCDC179, EAF1, RP11-6B6.3, KRT18P34, MATN1
